Set: mir495
Species: Homo sapiens
Database: Harmonizome dataset GeneRIF Biological Term Annotations
Description: microRNA 495. microRNAs (miRNAs) are short (20-24 nt) non-coding RNAs that are involved in post-transcriptional regulation of gene expression in multicellular organisms by affecting both the stability and translation of mRNAs. miRNAs are transcribed by RNA polymerase II as part of capped and polyadenylated primary transcripts (pri-miRNAs) that can be either protein-coding or non-coding. The primary transcript is cleaved by the Drosha ribonuclease III enzyme to produce an approximately 70-nt stem-loop precursor miRNA (pre-miRNA), which is further cleaved by the cytoplasmic Dicer ribonuclease to generate the mature miRNA and antisense miRNA star (miRNA*) products. The mature miRNA is incorporated into a RNA-induced silencing complex (RISC), which recognizes target mRNAs through imperfect base pairing with the miRNA and most commonly results in translational inhibition or destabilization of the target mRNA. The RefSeq represents the predicted microRNA stem-loop. [provided by RefSeq, Sep 2009] (NCBI Entrez Gene Database, 574453)
Set type: biological term
Association: gene-biological term associations from literature-supported statements describing functions of genes
Measurement: association by literature curation

Genes (15):
MAT1A, PTP4A3, MIR381, MIR494, MIR551A, MIR495, MTA3, MIR487B, DDIT4, ABCB1, KMT2A, SOX9, CDH1, MIR329-1, TCF3
